Organism: Xenopus tropicalis
Source: Gene Ontology annotations
Aspect: molecular function
Evidence codes: IEA electronic annotation

Genes annotated directly (1):
- selenbp1 (selenium binding protein 1): enables, IEA

GO term: methanethiol oxidase activity
Catalysis of the reaction: methanethiol + O2 + H2O = hydrogen sulfide + formaldehyde + H2O2 + H+.
Identifier: GO:0018549
Parent terms: is a oxidoreductase activity, acting on a sulfur group of donors, oxygen as acceptor
